myoclonic dystonia 26
Homo sapiens, Rat Genome Database disease ontology annotations

A myoclonic dystonia characterized by onset of myoclonic jerks affecting the upper limbs, progressing to dystonia with predominant involvement of the craniocervical regions, and has material basis in autosomal dominant inheritance of heterozygous mutation in the KCTD17 gene on chromosome 22q12.

Identifier: DOID:0090036
Synonyms: DYT26
Parent terms: is a autosomal dominant disease; is a myoclonic dystonia
Evidence codes: IAGP association of genotype and phenotype

Genes annotated directly (1):
- KCTD17 (potassium channel tetramerization domain containing 17): IAGP from ClinVar; IAGP from OMIM; IAGP from ClinVar PMID:17576681; 3 more
